# hsa-miR-363

Organism: Homo sapiens
Source: Harmonizome dataset TargetScan Predicted Conserved microRNA Targets
Set type: microRNA
Association: target gene-microRNA associations predicted using conserved miRNA seed sequences
Measurement: association by computational motif search

microRNA 363. microRNAs (miRNAs) are short (20-24 nt) non-coding RNAs that are involved in post-transcriptional regulation of gene expression in multicellular organisms by affecting both the stability and translation of mRNAs. miRNAs are transcribed by RNA polymerase II as part of capped and polyadenylated primary transcripts (pri-miRNAs) that can be either protein-coding or non-coding. The primary transcript is cleaved by the Drosha ribonuclease III enzyme to produce an approximately 70-nt stem-loop precursor miRNA (pre-miRNA), which is further cleaved by the cytoplasmic Dicer ribonuclease to generate the mature miRNA and antisense miRNA star (miRNA*) products. The mature miRNA is incorporated into a RNA-induced silencing complex (RISC), which recognizes target mRNAs through imperfect base pairing with the miRNA and most commonly results in translational inhibition or destabilization of the target mRNA. The RefSeq represents the predicted microRNA stem-loop. [provided by RefSeq, Sep 2009] (NCBI Entrez Gene Database, 574031)

Genes (891):
ADRB1, SGK3, KIFBP, MS4A2, CBLN4, PDZD2, TMF1, EPG5, UBXN4, ALKAL2, C8orf44-SGK3, PGAM1, TAGAP, SRPRA, FNIP1, FBXW7, SYN2, C2CD4C, PCOLCE2, CHST1, GOLGA3, BSDC1, KAT2B, FAM20C, SLX4,
STRN3, USP28, ERGIC2, CD69, CIC, PPCS, NECAP1, CCT6A, SH3D19, FMN2, ARRDC3, RHPN2, COG3, PTAR1, SCRG1, SYNJ1, ST6GAL2, UGP2, LYST, DKK3, RPL15, LRCH1, GPR180, PIK3AP1, DSC2,
TOB1, CAMK2A, CNIH1, IBTK, FAM110C, RNF141, MAST4, TPPP, NEFH, MPP1, DSTYK, WWP2, ADAMTSL3, ELOVL6, TEF, FAM135A, GRAMD2B, PLEKHB2, ZC2HC1A, NSF, DUS2, TCF21, MAP1B, BLTP1, MIA3,
C2orf69, IDH1, TOB2, CNEP1R1, TMEM229A, GLRA1, NKX2-3, POLK, MCOLN2, DCAF6, ZNF287, ATP7A, RGS17, KLF4, ITGA5, RNF11, MYCBP2, WASL, SLC30A7, ATP2A2, SNX13, PTPRO, MAN2A1, DUSP10, SLC7A11,
EDEM1, BCL11B, SELENOT, OTUD3, ZFYVE21, DYNLT3, DUSP5, TEX2, PCDH11X, SEC31B, PCDH11Y, JPH2, DOCK9, USP45, LAMP2, MINAR1, BCL2L11, SLC4A10, RGS3, SNAPC1, NEFL, RAD21, FMR1, NEFM, PDE10A,
TENT4A, SPRYD4, ATXN3, PTGER4, SNN, PER2, MAP2K4, ATP8B1, UBE2Z, NLK, BAZ2B, TGIF1, CDC27, GOLGA4, CHRM5, PTEN, ADCY3, NCKAP5, NOX4, PLEKHG3, LATS2, PKDCC, JOSD1, ANKRD44, ITGAV,
DSCAML1, COL1A2, ITPRID2, EVI5, APPL1, ADAM19, GRAMD1B, DNAJB12, ADAMTSL1, UBE2W, ESRP1, REXO1, CACNA1I, BCL11A, NPHP3, GLYR1, KLF2, CEP41, TMEM143, BCAT2, SOX4, ZFC3H1, JMY, DENND4B, MMD,
ACOX1, GRHL1, MYO1B, PPP1R37, GOLGA1, ITPR1, SLC9A1, SLC12A5, SLC25A32, FZD10, CHCHD10, PCMTD1, XPNPEP3, MARCHF4, BMPR2, RAB23, SHOX, CBFA2T3, TEAD1, HERPUD2, SUN1, ARHGEF10, ELOA, B3GALT2, DMXL1,
PALLD, TACC2, PPP1R12C, P3H3, SPOCK2, LMBR1L, MTMR9, S1PR1, REST, IKZF4, CCNC, DNAJB9, TSC1, TMEM255A, DNAJC27, KBTBD8, SMAD7, GFPT2, PRDM13, ATRX, CSMD3, NSMAF, ARHGEF17, CDK5R1, CPEB3,
GID4, TNPO1, CDKN1C, UQCRB, SCAF11, CLDN11, CCNJL, PITPNC1, RBM47, AURKA, AP1AR, RNF44, RNF180, RBPMS2, FNIP2, RNF38, MORC3, GATA2, SLC24A3, WRNIP1, LHFPL2, RIC1, HAS2, SYNDIG1, SLC37A3,
TAFA1, ITGA6, NPTN, HIVEP1, SESN3, FRY, ASPH, GDF11, PHTF2, GALNT7, PDS5B, PPP1R12A, EFR3A, RNF4, HCN2, ATP6V1B2, ROBO2, KSR2, IQGAP2, FAM133B, ARMC1, MYLIP, TWF1, TRIO, ARID1B,
NOVA1, SERTAD3, AFF1, XYLT2, REV3L, DPP10, DOCK5, TPM4, C6orf62, NKX2-4, FXR1, FHIP2A, EOMES, MAP10, FAM110B, HAND2, MIER3, CUX1, SLC32A1, CRACD, LURAP1L, PHLPP2, PAX9, CDCA7L, OAZ3,
BAHCC1, ZNF512B, RIMS2, DAB2IP, ROBO1, SOSTDC1, PLPP3, CHMP7, USP44, RAP1B, TMEM87A, NUP43, FNDC3B, CPEB4, BTG2, GRIA1, CD2AP, TRAF3, KCNC4, DDHD2, HIPK3, FOSL2, SLC17A6, KLHL29, RRN3,
ITM2B, PIKFYVE, KLHL14, TAF1, SLC39A6, CRTAM, NSMF, PIP5K1C, PSMD14, TFAP2E, DBT, G3BP2, GIT2, ELOVL4, TBC1D8, SUDS3, TULP4, CASD1, WDFY3, ZCCHC2, STK39, FOXN2, CCNE2, C5orf24, RPS6KA4,
SMAD6, ANP32E, SLC2A3, NR4A3, ACTC1, NRK, TWIST1, PAX3, RFX1, C5orf63, KIF1B, ZDHHC5, FAR1, PRKAR1B, KIF5B, LMO2, BSN, MSRB3, CPEB2, ADM, PPP1R3D, ZEB2, AFF3, CHST7, CELF2,
NRF1, HNF1B, JAKMIP1, ATG14, SETD5, DDX3Y, ANK3, LMTK1, VPS54, FCHO2, LRRC8B, ELFN2, ASTN1, NFIA, HAND1, TENT4B, PTPRK, GATA6, CSMD1, ARHGAP29, ABI3BP, NPNT, PLEKHA1, PCYT1B, CALN1,
CCDC6, E2F3, MFHAS1, DNAJC30, NF2, DACT1, NFATC2IP, NINL, HERC3, C21orf91, CCSER2, FAM81A, GRIA3, C11orf24, GPR158, SLC16A6, PPM1H, ABCG4, ANKIB1, PDXDC1, RANBP9, STARD13, NOTCH1, FNBP4, FOXP2,
ADAM10, HAS3, RECK, ADAM23, GPR137C, ING2, KMT5B, ZBTB18, CHRM2, ATP2B4, ANO8, INSL5, PRDM16, ADO, AHCYL1, OTUD4, SIK1, HYCC2, FBXO32, ABHD13, CTTNBP2, MTHFD2, DDIT4, SEMA3A, HEG1,
SLC24A4, IRS2, STX17, CNNM4, SGK1, GPR173, GAP43, CCDC186, ADGRB3, NFIB, ZNF385D, PTPN14, TAF15, HOXB8, MTDH, NPC1, ANO4, TMED5, FKBP1A, PFKFB4, ZNF469, PTPRJ, NSG1, TBC1D12, PEAK1,
AIFM2, CFAP263, GPM6A, TP63, QSER1, NFYC, PIK3R3, LONRF3, ASB7, GCLM, SRSF3, EPS8, EPB41L4A, FHIP1B, CDC42BPA, DOK5, DMP1, RBBP6, CHD9, TNRC6B, ABL2, ZNF654, TPBGL, HOXC4, SMURF1,
HOXD10, ANGPTL2, MBD2, PPP1R9A, JADE1, FOXP4, KLF6, PMEPA1, UVRAG, RRBP1, DESI1, SORL1, SDC2, SLC12A2, MAP3K20, BACH1, CDC42, LRRC4, PHF3, FBN1, FARP1, TMEM50B, DTX2, COL5A1, GIGYF2,
RBM27, FBN2, PITPNM2, FOXN3, EGR2, GLCE, RGL1, GNS, SFMBT2, VCL, JADE2, N4BP2, UBASH3B, SLC6A1, EN2, MAFK, USF2, MEF2D, FSTL1, ST3GAL2, RNF157, INSYN2A, RYR3, LCOR, PCDH9,
ACAN, SLC9A2, RBFOX2, CILK1, PAXBP1, RAG1, NECTIN1, TMCC1, BLTP3A, SBNO1, DCC, NIPBL, MARK1, LDLRAD4, WDR37, ITPRIPL2, CASKIN1, ZBTB46, CACNA1H, ANKRD13C, SEL1L3, RNF10, GPRC5A, ZFPM2, GNPDA2,
SRPK2, GRM2, SOCS6, ZNF385B, EPC2, PCDH10, PLEKHM1, STYX, RAB8B, ADAMTS9, DCLK2, PTPRD, ATP11A, HERC2, GRAMD4, DDX3X, DIRAS1, PAIP1, PTF1A, ARF1, ZNF521, LRRC20, IMPA2, SPHK2, AAK1,
RFX7, CLIP4, FHL3, XPR1, SSBP3, TPCN1, MBOAT2, TCF4, TRAM2, ZNF532, CREB1, CEBPA, NEO1, KLF3, DPYD, PRKAR2B, WDR81, FBXL17, FBXO28, SCUBE3, WNT5A, CHGA, ERBIN, BMP7, CLEC16A,
BICRAL, PARP8, AGO3, SORCS3, XRN1, TOP1, SERTAD2, VWA5B2, HECW1, NEURL1B, ATOX1, FLJ22184, STRN, OSER1, MAP3K2, PDCD6IP, VPS4B, MACIR, ZBTB34, KCNK10, FOXG1, CASK, GPR85, UBE2G1, SLC45A3,
SNAP91, EIF4G2, RBFOX1, PAQR7, H3-3B, PEX3, CDK16, PANK3, DCP2, TMEM184B, DUSP1, PALM2AKAP2, AZIN1, AXL, LIMCH1, ATXN10, DLG5, CNR1, NETO1, AFF4, PIP4K2C, KCNJ3, RASSF3, ARRDC4, SIRPA,
RAP1A, GAN, ADGRA2, HOXC8, NCOA3, HDLBP, CNOT2, PDS5A, ZBTB40, COPS2, PITPNA, FRYL, NHERF2, DCP1A, SOX11, CEND1, MAP3K13, MYO5A, ADAM15, FAM76B, SNX30, PDE8A, KCNK3, INSIG1, FGB,
CXXC5, ULK1, NKPD1, TRAK2, KLHL31, AFAP1, WWC1, CPNE8, MOSMO, SPTBN4, LBX1, PRDM15, DENND1B, TFDP2, DYRK2, AGFG2, SAR1B, RNF166, RBL2, MTF2, GRIA4, ARID5B, TMEM200B, KALRN, GPATCH8,
PCDH7, ZFHX3, NCOA1, HERC4, LPP, MMP16, SETD1B, TBL1XR1, SESTD1, RAB14, NAV3, RSBN1, KLHDC10, NEGR1, SETD7, DNAAF9, KCND2, SIM2, SOBP, CTNNBIP1, IL6ST, AGGF1, ARPP19, NACC2, TBX3,
MYH9, SYT1, TTC28, MRTFB, TTC14, MED29, ARK2N, TMCC3, TFAP2A, LRRFIP2, HAPLN1, MRPS25, CPLX1, CDC42EP2, CEP350, TMC7, CPEB1, ZDHHC21, KIAA1549L, NUFIP2, RIMBP2, IKZF1, DCAF10, PRPF40A, SNAI1,
CREB3L2, TTPAL, MBNL3, STAG2, HIPK1, GIPC1, MGLL, TGFB2, FRS2, TOR1AIP2, SH3PXD2A, EXOC5, MAP4K2, SEC24C, RAB3B, MYT1L, SERINC5, JARID2, EFR3B, CUL3, EDNRB, HNRNPU, ARFGEF2, SLC25A36, TIA1,
CFL2, MOB4, ZFHX4, AGAP1, NFAT5, DCAF8, EPHA8, HSPE1-MOB4, PLEKHA6, PCGF3, TBC1D30, GATAD2B, TECPR2, AQP2, TTC9, NFYB, CALM3, ERC2, DENND4C, STIM2, PRRC2B, NAA15, OXSR1, CADM2, KCNN3,
IKZF2, DAG1, NEDD4L, DLGAP2, BAZ2A, NF1, SATB2, SMARCA5, PRKAB2, RUNX1T1, ZNHIT6, ZDHHC3, LIN54, CACNA1C, KCNH1, NFIX, KIF3B, ELK4, FBXO33, GPC6, RORA, NUCKS1, CDK6, NUDCD3, MTF1,
SEMA6D, LRATD1, SBK1, CXADR, KLHL18, STXBP5L, NAA50, PPARGC1B, KLF12, DCX, KLHL15, FAM117B, ATXN7, ATXN1L, ZNF652, ATXN1, MDGA1, CAMKK2, LUZP1, SP1, ZNF148, PRKCE, HMGA2, RASSF2, KCNA1,
COL19A1, SYT2, CPLX2, PDE4D, ALPK3, CSRNP3, SKI, QKI, NOL4L, MITF, KLHL3, LIN28A, CCDC71L, C11orf87, GRIP2, SDC3

Link: http://www.targetscan.org/cgi-bin/targetscan/vert_70/targetscan.cgi?mirg=hsa-miR-363
